Isl1 (ISL1 transcription factor, LIM/homeodomain)
Mus musculus, TFLink, small-scale evidence

Targets (7):
- Arx (aristaless related homeobox): chromatin immunoprecipitation assay, inferred by curator [GTRD, TRRUST]; PMID 29087512, 21388963, 27924024
- Fgf10 (fibroblast growth factor 10): chromatin immunoprecipitation assay, inferred by curator [GTRD, TRRUST]; PMID 27924024, 22411555, 29087512, 23093675
- Mef2c (myocyte enhancer factor 2C): chromatin immunoprecipitation assay, inferred by curator [GTRD, TRRUST]; PMID 24147056, 29087512, 27924024
- Msx1 (msh homeobox 1): chromatin immunoprecipitation assay, inferred by curator [GTRD, TRRUST]; PMID 27924024, 29087512, 12900460
- Pbx1 (pre B cell leukemia homeobox 1): inferred by curator [TRRUST]; PMID 29087512, 23054727
- Pou4f2 (POU domain, class 4, transcription factor 2): inferred by curator [TRRUST]; PMID 18460603, 29087512
- Tbx5 (T-box 5): chromatin immunoprecipitation assay, inferred by curator [GTRD, TRRUST]; PMID 24147056, 29087512, 27924024
